Tonsil-L2-GC-Tfh-SAP
Homo sapiens, Enrichr library Azimuth 2023

Set type: marker genes of a cell type
Resource: https://azimuth.hubmapconsortium.org/

Genes (9):
CAMK2N1, ID3, KIAA0319L, LCK, PRKCZ, SH3BGRL3, TNFRSF1B, TNFRSF25, TNFRSF4
